microRNA set: KB-1507C5.2
Species: Homo sapiens
Database: miEAA, NPInter precursor

microRNAs (1):
hsa-mir-196a-2
